# benign prostate hyperplasia downregulated

Organism: Homo sapiens
Source: miEAA, Published Diseases mature

microRNAs (80):
hsa-let-7a-5p hsa-let-7d-5p hsa-let-7g-5p hsa-miR-101-3p hsa-miR-106a-5p hsa-miR-106b-5p hsa-miR-1208 hsa-miR-122-5p hsa-miR-124-5p hsa-miR-126-3p hsa-miR-1288-3p hsa-miR-1293 hsa-miR-1305 hsa-miR-130a-3p hsa-miR-130a-5p hsa-miR-138-1-3p hsa-miR-138-2-3p hsa-miR-140-3p hsa-miR-141-5p hsa-miR-144-3p hsa-miR-144-5p hsa-miR-145-3p hsa-miR-146b-5p hsa-miR-148a-3p hsa-miR-148b-3p
hsa-miR-155-5p hsa-miR-17-5p hsa-miR-181b-5p hsa-miR-18a-5p hsa-miR-18b-5p hsa-miR-199b-3p hsa-miR-208b-3p hsa-miR-20a-5p hsa-miR-20b-5p hsa-miR-21-5p hsa-miR-218-1-3p hsa-miR-221-3p hsa-miR-222-3p hsa-miR-26a-5p hsa-miR-26b-5p hsa-miR-27a-3p hsa-miR-27b-3p hsa-miR-301a-3p hsa-miR-32-3p hsa-miR-32-5p hsa-miR-326 hsa-miR-33b-5p hsa-miR-34c-3p hsa-miR-362-3p hsa-miR-363-3p
hsa-miR-371a-5p hsa-miR-374a-5p hsa-miR-374b-5p hsa-miR-380-5p hsa-miR-382-5p hsa-miR-421 hsa-miR-454-3p hsa-miR-496 hsa-miR-513a-3p hsa-miR-520d-3p hsa-miR-545-3p hsa-miR-548d-3p hsa-miR-551b-3p hsa-miR-558 hsa-miR-578 hsa-miR-581 hsa-miR-595 hsa-miR-598-3p hsa-miR-601 hsa-miR-604 hsa-miR-616-5p hsa-miR-628-3p hsa-miR-635 hsa-miR-644a hsa-miR-660-5p
hsa-miR-760 hsa-miR-891b hsa-miR-93-5p hsa-miR-934 hsa-miR-96-5p
